Gene list: POU6F1 human tf ARCHS4 coexpression
Species: Homo sapiens
Database: Enrichr library ARCHS4 TFs Coexp
Set type: genes whose expression correlates most with the named gene across public RNA-seq samples
Resource: http://amp.pharm.mssm.edu/archs4

Genes (299):
MCF2L ACSL6 SCN1B SNAP25 AC074367.1 KCNH3 DLG4 NYAP1 KIF5A KCNC1 NMNAT2 ARNT2 MAPK8IP1 GTF2F2P1 PKD1 RBFOX3 SYNGR1 JPH3 RP5-1187M17.10 CNTN1 DIRAS2 UNC13A ATP6V1G2 SCN2B SVOP
KCNT1 MYT1L CTIF NRGN DOK6 AGAP2 RAB11FIP4 CAMK2A UNC5A KCNJ4 SEPTIN4 NDRG4 CRTC1 GRIA2 PTGDS RUNDC3A HCN2 SULT4A1 RAB3A ATP2B2 PNMA2 TRIM2 SCAMP5 MTURN CAMK2B
SNAP91 ARHGDIG GPRC5B ATP2B3 PNMA8B KAZN ZNF365 NCAM1 RBM5 INSYN1 CNDP1 RP11-524C21.1 ATP6V0A1 TPPP DAAM2 SAMD14 NKAIN2 PGBD5 PSD3 FAM163B MGAT5B PDZD4 DOCK3 VSNL1 PRKCZ
UACA SLC22A17 RPH3A NSG2 BSN STXBP1 CARNS1 IQSEC3 TMEM151B PTPN5 KCNJ9 SLC12A5 ARHGEF4 KCNA1 ADAM11 NXPH3 HPCAL4 APBA1 CEND1 GRIN1 FEZ1 DUSP8 SPARCL1 CHRM1 CDH22
PNMA1 BRSK1 PRRT2 SEPTIN3 KIF3C CLSTN3 SHC3 PCDHGC5 SPTBN4 MAPRE3 TEF DDN SPOCK2 OTUD7A ATP1A3 CADM4 HPCA SLC25A23 MAPK8IP2 LCOR SYN1 AK5 STX1B SHANK1 GALNT18
ADAM22 BMERB1 NCS1 RIMS4 YWHAH PHF24 CASKIN1 SNPH GFRA2 GDI1 PPP2R2C FRRS1L KIAA0513 CPLX1 CORO2B MAPT GABRA1 SNCB STX1A PCDH19 FAM131B DTNA IDS THRA CABP1
SYP RALGPS1 SRCIN1 ANK2 NPTXR DIRAS1 ACTL6B NDRG2 CALM1 CNTNAP1 SV2B RBFOX1 CADM3 ATP6V0E2 PHYHIP CALM3 KCNJ10 QDPR SH3GL2 ATP1B2 RP11-173A8.2 ADAM1A TSPAN7 TTBK1 MAPK8IP3
SLC6A7 SLC6A17 PNMA3 KIF1A ATP1A2 GOLGA7B ADGRB2 LYNX1 CLSTN1 CDK5R1 SLC17A7 NFASC MAP3K10 CPLX2 TMOD2 SMIM10L2B CAMKK2 PACSIN1 PSD SLC8A2 CA11 PLEKHB1 APBB1 CELF3 RAPGEF4
BRSK2 SEC14L5 GALNT17 SLC41A3 PALM MAP1A DNAJC6 GRIN2C TSPYL4 TMEM59L LMTK3 SYT1 MPPED1 NGEF ASPNAT SYN2 GABBR1 CTNND2 SCD5 TUBB4A LRP1B CAMKK1 LRTM2 PAQR6 CDK5R2
GABBR2 PRKAR1B ENO2 KCNA2 CADM2 NRXN2 GAS7 GABRG2 APBA2 PPFIA4 MAP6D1 ARHGEF25 GABRD KCNC2 LGI3 ADCY1 ABCA2 TRIM9 ASTN1 CBX7 KCNQ2 RIMS3 DNM1 KIF1B OLFM1
SCN3B GPR37L1 TMEM130 CHST1 GPR162 FBXO44 SYT11 DNM3 GABRA6 ADGRL1 DLGAP1 DOC2B SCN2A KNDC1 RTN3 RCAN2 VAMP2 CACNG3 PRKCA RAB6B SV2A GNAO1 FAIM2 C3orf70 LMTK1
KBTBD11 B3GAT1 VXN CLIP3 REEP2 SEPTIN5 NAPB CHN1 APLP1 STMN3 LONRF2 CACNA1I NCDN JPH4 RASGRF1 OPCML FBXO41 CLVS2 FAM131A GRM4 CHD5 DOC2A CTNNA2 TRGVB
